Organism: Homo sapiens
Source: Enrichr library Virus-Host PPI P-HIPSTer 2020
Set type: human proteins that interact, or are predicted to interact, with a virus or viral protein
Resource: http://phipster.org/

Genes (30):
APP, ARHGEF4, ATM, BAG3, BRCA1, BRD4, BRDT, CDK2, CSNK2A1, CTNNB1, EGFR, ESR1, EZR, FN1, GRB2, GSK3B, HSP90AA1, LRRK2, MSN, SFN, SRC, STAT1, STAT3, TRIB3, YWHAB,
YWHAE, YWHAG, YWHAH, YWHAQ, YWHAZ

Set: Human papillomavirus type 96 E2
